PMC3151145__F1
Homo sapiens, Harmonizome dataset PFOCR Pathway Figure Associations 2024

Intracellular lipid flux and membrane microdomains as organizing principles in inflammatory cell signaling (Pathway Figure Optical Character Recognition, )

Study: PMC3151145
Link: https://pfocr.wikipathways.org/figures/PMC3151145__F1.html
Set type: pathway
Association: protein-pathway associations extracted from figures in published literature
Measurement: association by literature curation

Genes (9):
- LDLR (low density lipoprotein receptor)
- ACAT1 (acetyl-CoA acetyltransferase 1)
- NPC2 (NPC intracellular cholesterol transporter 2)
- CD36 (CD36 molecule (CD36 blood group))
- NPC1 (NPC intracellular cholesterol transporter 1)
- ABCG1 (ATP binding cassette subfamily G member 1)
- CD14 (CD14 molecule)
- TLR4 (toll like receptor 4)
- HMGCR (3-hydroxy-3-methylglutaryl-CoA reductase)
